JAZF1
Homo sapiens, miEAA, TransmiR Transcription factors precursor

microRNAs (2):
hsa-mir-12136 hsa-mir-4485
